Organism: Homo sapiens
Source: Probes & Drugs

Targets (6):
- HTT (huntingtin): biochemical pActivity 6.45
- KMT2A (lysine methyltransferase 2A): biochemical pActivity 4.95
- LMNA (lamin A/C): biochemical pActivity 6.1
- MAPT (microtubule associated protein tau): biochemical pActivity 4.35
- MEN1 (menin 1): biochemical pActivity 4.95
- RORC (RAR related orphan receptor C): biochemical pActivity 5.85

Compound: EMETINE
